GO term: negative regulation of tumor necrosis factor production
Species: Sus scrofa
Database: Gene Ontology annotations
Description: Any process that stops, prevents, or reduces the frequency, rate, or extent of tumor necrosis factor production.
Identifier: GO:0032720
Synonyms: down regulation of tumor necrosis factor production; down-regulation of tumor necrosis factor production; downregulation of tumor necrosis factor production; negative regulation TNF production; negative regulation TNF-alpha production; negative regulation tumor necrosis factor-alpha production
Parent terms: is a regulation of tumor necrosis factor production; is a negative regulation of tumor necrosis factor superfamily cytokine production
Regulates: negatively regulates tumor necrosis factor production
Aspect: biological process
Evidence codes: IBA biological aspect of ancestor; IEA electronic annotation; ISS sequence or structural similarity

Genes annotated directly (5):
- GHRL (ghrelin and obestatin prepropeptide): involved in, IEA; ISS
- ARG2 (arginase 2): involved in, IBA; IEA
- GHSR (growth hormone secretagogue receptor): involved in, IEA; ISS
- NFKBIL1 (NFKB inhibitor like 1): involved in, IEA; ISS
- BPI (bactericidal permeability increasing protein): involved in, IBA

Genes annotated directly: involved in, IEA (26):
ARRB2, FXR1, SLAMF1, C5AR2, TLR4, TLR6, PTPN6, ELF4, HAVCR2, RARA, CIDEA, THBS1, NLRC3, PTPN22, GAS6, TNFAIP3, NR1H4, ILRUN, MC1R, ADIPOQ, CACTIN, AKAP8, LBP, CD24, IL27RA,
TREM2
